# regulation of neuron projection development (GO:0010975)

Organism: Homo sapiens
Source: miEAA, GO Annotations indirect mature

microRNAs (470):
hsa-let-7a-3p, hsa-let-7b-3p, hsa-let-7b-5p, hsa-let-7c-5p, hsa-let-7f-1-3p, hsa-let-7f-2-3p, hsa-miR-1-3p, hsa-miR-100-3p, hsa-miR-100-5p, hsa-miR-101-5p, hsa-miR-103a-3p, hsa-miR-105-5p, hsa-miR-106a-3p, hsa-miR-106a-5p, hsa-miR-106b-3p, hsa-miR-106b-5p, hsa-miR-107, hsa-miR-10a-5p, hsa-miR-10b-5p, hsa-miR-1184, hsa-miR-1185-1-3p, hsa-miR-1185-2-3p, hsa-miR-1203, hsa-miR-1207-5p, hsa-miR-122-5p,
hsa-miR-1246, hsa-miR-1247-3p, hsa-miR-1250-3p, hsa-miR-125a-5p, hsa-miR-125b-5p, hsa-miR-126-3p, hsa-miR-1268a, hsa-miR-127-5p, hsa-miR-1277-5p, hsa-miR-128-3p, hsa-miR-1283, hsa-miR-1286, hsa-miR-1287-5p, hsa-miR-129-1-3p, hsa-miR-129-5p, hsa-miR-1294, hsa-miR-1297, hsa-miR-130a-3p, hsa-miR-130a-5p, hsa-miR-130b-3p, hsa-miR-132-3p, hsa-miR-133b, hsa-miR-1343-5p, hsa-miR-137-3p, hsa-miR-138-5p,
hsa-miR-141-3p, hsa-miR-142-5p, hsa-miR-143-3p, hsa-miR-144-3p, hsa-miR-147a, hsa-miR-148b-3p, hsa-miR-149-3p, hsa-miR-149-5p, hsa-miR-151a-5p, hsa-miR-152-3p, hsa-miR-153-3p, hsa-miR-1538, hsa-miR-155-3p, hsa-miR-155-5p, hsa-miR-15a-5p, hsa-miR-15b-5p, hsa-miR-16-5p, hsa-miR-17-3p, hsa-miR-17-5p, hsa-miR-181a-5p, hsa-miR-181b-5p, hsa-miR-181c-3p, hsa-miR-181c-5p, hsa-miR-182-5p, hsa-miR-1827,
hsa-miR-183-5p, hsa-miR-184, hsa-miR-185-3p, hsa-miR-185-5p, hsa-miR-188-5p, hsa-miR-18a-5p, hsa-miR-190a-3p, hsa-miR-190b-5p, hsa-miR-1910-5p, hsa-miR-1914-3p, hsa-miR-192-3p, hsa-miR-192-5p, hsa-miR-193a-3p, hsa-miR-193b-3p, hsa-miR-195-5p, hsa-miR-196b-5p, hsa-miR-198, hsa-miR-199a-3p, hsa-miR-199a-5p, hsa-miR-19a-3p, hsa-miR-19b-3p, hsa-miR-200a-3p, hsa-miR-200a-5p, hsa-miR-200c-3p, hsa-miR-200c-5p,
hsa-miR-203a-3p, hsa-miR-204-5p, hsa-miR-205-5p, hsa-miR-2054, hsa-miR-206, hsa-miR-20a-3p, hsa-miR-20a-5p, hsa-miR-20b-5p, hsa-miR-21-3p, hsa-miR-21-5p, hsa-miR-211-5p, hsa-miR-2116-3p, hsa-miR-214-3p, hsa-miR-216a-5p, hsa-miR-216b-3p, hsa-miR-217-5p, hsa-miR-219a-5p, hsa-miR-22-3p, hsa-miR-221-3p, hsa-miR-222-3p, hsa-miR-223-3p, hsa-miR-224-5p, hsa-miR-23a-3p, hsa-miR-23b-3p, hsa-miR-24-3p,
hsa-miR-25-3p, hsa-miR-26a-1-3p, hsa-miR-26a-2-3p, hsa-miR-26a-5p, hsa-miR-26b-5p, hsa-miR-27a-3p, hsa-miR-27a-5p, hsa-miR-2861, hsa-miR-29a-3p, hsa-miR-29a-5p, hsa-miR-29b-3p, hsa-miR-29c-3p, hsa-miR-301a-3p, hsa-miR-301a-5p, hsa-miR-301b-3p, hsa-miR-302a-3p, hsa-miR-302b-3p, hsa-miR-302c-3p, hsa-miR-302d-3p, hsa-miR-3065-3p, hsa-miR-30a-5p, hsa-miR-30b-5p, hsa-miR-30c-5p, hsa-miR-30d-5p, hsa-miR-30e-5p,
hsa-miR-3141, hsa-miR-3144-3p, hsa-miR-3150a-3p, hsa-miR-3150b-3p, hsa-miR-3156-3p, hsa-miR-3161, hsa-miR-3162-3p, hsa-miR-3175, hsa-miR-3178, hsa-miR-3182, hsa-miR-3184-5p, hsa-miR-3191-5p, hsa-miR-3197, hsa-miR-32-5p, hsa-miR-3201, hsa-miR-3202, hsa-miR-320a-3p, hsa-miR-326, hsa-miR-329-3p, hsa-miR-330-3p, hsa-miR-330-5p, hsa-miR-331-3p, hsa-miR-338-3p, hsa-miR-339-5p, hsa-miR-33a-3p,
hsa-miR-340-5p, hsa-miR-346, hsa-miR-34a-3p, hsa-miR-34a-5p, hsa-miR-3605-3p, hsa-miR-3606-3p, hsa-miR-3613-5p, hsa-miR-3616-5p, hsa-miR-362-3p, hsa-miR-3652, hsa-miR-3658, hsa-miR-365a-3p, hsa-miR-365b-3p, hsa-miR-3671, hsa-miR-3679-3p, hsa-miR-3689d, hsa-miR-369-3p, hsa-miR-3692-3p, hsa-miR-370-5p, hsa-miR-374a-5p, hsa-miR-374b-5p, hsa-miR-374c-5p, hsa-miR-375-3p, hsa-miR-376a-5p, hsa-miR-377-3p,
hsa-miR-378a-3p, hsa-miR-378b, hsa-miR-378c, hsa-miR-378d, hsa-miR-378e, hsa-miR-378f, hsa-miR-378h, hsa-miR-378i, hsa-miR-382-3p, hsa-miR-382-5p, hsa-miR-383-3p, hsa-miR-3911, hsa-miR-3918, hsa-miR-3941, hsa-miR-3960, hsa-miR-409-3p, hsa-miR-409-5p, hsa-miR-410-3p, hsa-miR-422a, hsa-miR-423-5p, hsa-miR-425-5p, hsa-miR-4258, hsa-miR-4269, hsa-miR-4272, hsa-miR-4279,
hsa-miR-4284, hsa-miR-4285, hsa-miR-429, hsa-miR-4301, hsa-miR-4306, hsa-miR-4307, hsa-miR-4311, hsa-miR-4316, hsa-miR-4325, hsa-miR-4328, hsa-miR-4418, hsa-miR-4430, hsa-miR-4433b-5p, hsa-miR-4436a, hsa-miR-4436b-5p, hsa-miR-4443, hsa-miR-4446-5p, hsa-miR-4448, hsa-miR-4455, hsa-miR-4465, hsa-miR-4467, hsa-miR-4487, hsa-miR-4505, hsa-miR-4508, hsa-miR-4510,
hsa-miR-451a, hsa-miR-4524a-3p, hsa-miR-4530, hsa-miR-455-3p, hsa-miR-4632-3p, hsa-miR-4638-3p, hsa-miR-4643, hsa-miR-4644, hsa-miR-4649-3p, hsa-miR-4653-3p, hsa-miR-4667-5p, hsa-miR-4677-3p, hsa-miR-4679, hsa-miR-4685-5p, hsa-miR-4689, hsa-miR-4691-5p, hsa-miR-4700-5p, hsa-miR-4701-5p, hsa-miR-4704-5p, hsa-miR-4722-5p, hsa-miR-4742-3p, hsa-miR-4745-3p, hsa-miR-4746-5p, hsa-miR-4747-5p, hsa-miR-4753-3p,
hsa-miR-4755-5p, hsa-miR-4756-3p, hsa-miR-4757-3p, hsa-miR-4763-3p, hsa-miR-4767, hsa-miR-4779, hsa-miR-4784, hsa-miR-4789-5p, hsa-miR-4791, hsa-miR-4793-3p, hsa-miR-483-3p, hsa-miR-484, hsa-miR-485-5p, hsa-miR-486-3p, hsa-miR-486-5p, hsa-miR-492, hsa-miR-494-3p, hsa-miR-494-5p, hsa-miR-495-3p, hsa-miR-496, hsa-miR-5000-3p, hsa-miR-5000-5p, hsa-miR-5006-3p, hsa-miR-501-5p, hsa-miR-5011-5p,
hsa-miR-5088-3p, hsa-miR-509-3-5p, hsa-miR-509-5p, hsa-miR-5090, hsa-miR-513a-3p, hsa-miR-513c-3p, hsa-miR-515-5p, hsa-miR-518c-3p, hsa-miR-518c-5p, hsa-miR-5194, hsa-miR-5196-5p, hsa-miR-5197-5p, hsa-miR-519a-3p, hsa-miR-519c-3p, hsa-miR-519d-3p, hsa-miR-519d-5p, hsa-miR-519e-5p, hsa-miR-520d-5p, hsa-miR-524-5p, hsa-miR-532-3p, hsa-miR-539-5p, hsa-miR-542-3p, hsa-miR-542-5p, hsa-miR-543, hsa-miR-548ac,
hsa-miR-548as-3p, hsa-miR-548av-3p, hsa-miR-548bb-3p, hsa-miR-548c-3p, hsa-miR-548d-3p, hsa-miR-548h-3p, hsa-miR-548z, hsa-miR-5571-5p, hsa-miR-562, hsa-miR-5683, hsa-miR-5692b, hsa-miR-5692c, hsa-miR-5695, hsa-miR-5697, hsa-miR-573, hsa-miR-574-5p, hsa-miR-5787, hsa-miR-583, hsa-miR-588, hsa-miR-593-5p, hsa-miR-599, hsa-miR-603, hsa-miR-607, hsa-miR-6074, hsa-miR-6075,
hsa-miR-6077, hsa-miR-6079, hsa-miR-6083, hsa-miR-6127, hsa-miR-6129, hsa-miR-6130, hsa-miR-6132, hsa-miR-6133, hsa-miR-616-5p, hsa-miR-623, hsa-miR-625-3p, hsa-miR-635, hsa-miR-637, hsa-miR-638, hsa-miR-642b-5p, hsa-miR-644a, hsa-miR-6499-5p, hsa-miR-6503-3p, hsa-miR-6512-5p, hsa-miR-6515-5p, hsa-miR-652-5p, hsa-miR-654-3p, hsa-miR-655-3p, hsa-miR-661, hsa-miR-663b,
hsa-miR-671-5p, hsa-miR-6715b-5p, hsa-miR-6721-5p, hsa-miR-6722-5p, hsa-miR-6727-5p, hsa-miR-6731-5p, hsa-miR-6734-5p, hsa-miR-6738-5p, hsa-miR-6741-5p, hsa-miR-6746-3p, hsa-miR-6749-3p, hsa-miR-6752-3p, hsa-miR-6753-5p, hsa-miR-6760-5p, hsa-miR-6763-5p, hsa-miR-6764-3p, hsa-miR-6765-5p, hsa-miR-6767-3p, hsa-miR-6768-5p, hsa-miR-6774-5p, hsa-miR-6775-5p, hsa-miR-6777-3p, hsa-miR-6777-5p, hsa-miR-6781-5p, hsa-miR-6787-3p,
hsa-miR-6789-3p, hsa-miR-6792-3p, hsa-miR-6795-3p, hsa-miR-6800-3p, hsa-miR-6805-5p, hsa-miR-6809-3p, hsa-miR-6817-3p, hsa-miR-6824-3p, hsa-miR-6825-5p, hsa-miR-6826-3p, hsa-miR-6826-5p, hsa-miR-6828-5p, hsa-miR-6832-3p, hsa-miR-6836-5p, hsa-miR-6837-5p, hsa-miR-6840-5p, hsa-miR-6842-3p, hsa-miR-6850-3p, hsa-miR-6851-5p, hsa-miR-6852-5p, hsa-miR-6866-3p, hsa-miR-6867-5p, hsa-miR-6871-3p, hsa-miR-6873-3p, hsa-miR-6873-5p,
hsa-miR-6884-5p, hsa-miR-6885-3p, hsa-miR-6887-3p, hsa-miR-6889-5p, hsa-miR-6890-3p, hsa-miR-6892-3p, hsa-miR-7-5p, hsa-miR-708-5p, hsa-miR-7106-5p, hsa-miR-7108-5p, hsa-miR-7109-3p, hsa-miR-7110-3p, hsa-miR-7113-3p, hsa-miR-7151-5p, hsa-miR-7156-3p, hsa-miR-7162-3p, hsa-miR-718, hsa-miR-744-3p, hsa-miR-744-5p, hsa-miR-765, hsa-miR-769-5p, hsa-miR-7853-5p, hsa-miR-7856-5p, hsa-miR-7977, hsa-miR-8064,
hsa-miR-8072, hsa-miR-8085, hsa-miR-8089, hsa-miR-8485, hsa-miR-873-5p, hsa-miR-877-3p, hsa-miR-877-5p, hsa-miR-889-5p, hsa-miR-9-5p, hsa-miR-92a-1-5p, hsa-miR-92a-3p, hsa-miR-92b-3p, hsa-miR-93-5p, hsa-miR-935, hsa-miR-939-5p, hsa-miR-942-5p, hsa-miR-96-5p, hsa-miR-98-3p, hsa-miR-99a-5p, hsa-miR-99b-3p
